Organism: Homo sapiens
Source: Probes & Drugs

Targets (5):
- AMPC: biochemical pActivity 5.05
- NPC1 (NPC intracellular cholesterol transporter 1): biochemical pActivity 5.5
- RAB9A (RAB9A, member RAS oncogene family): biochemical pActivity 5.55
- SMN1 (survival of motor neuron 1, telomeric): biochemical pActivity 4.7
- TSHR (thyroid stimulating hormone receptor): biochemical pActivity 6.0

Compound: WAY-350824
